thiamine diphosphate biosynthetic process
Candida tropicalis MYA-3404, Gene Ontology annotations

The chemical reactions and pathways resulting in the formation of thiamine diphosphate, a derivative of thiamine (vitamin B1) which acts as a coenzyme in a range of processes including the Krebs cycle.

Identifier: GO:0009229
Synonyms: thiamin diphosphate biosynthetic process; thiamin pyrophosphate biosynthesis; thiamin pyrophosphate biosynthetic process; thiamine diphosphate anabolism; thiamine diphosphate biosynthesis; thiamine diphosphate formation
Parent terms: is a thiamine diphosphate metabolic process; is a thiamine-containing compound biosynthetic process; is a organophosphate biosynthetic process
Aspect: biological process
Evidence codes: IEA electronic annotation

Genes annotated directly (1):
- CTRG_03190 (thiamine diphosphokinase): acts upstream of or within, IEA
